Relations of Homo sapiens CD68 in MSigDB transcription factor motif sets, through Pathway Commons

CD68 has its expression controlled by FOXA1; FOXC1; FOXJ1; FOXJ2; FOXO4; HNF1A; JUN; MAZ; MYB; ONECUT1; PBX1; PCBP1; POU1F1; RFX1; SMAD1; SOX9; TP53; YY1.